# Toll signaling pathway (GO:0008063)

Organism: Mus musculus
Source: miEAA, GO Annotations indirect mature

microRNAs (5):
- mmu-miR-124-3p
- mmu-miR-150-5p
- mmu-miR-203-3p
- mmu-miR-31-5p
- mmu-miR-489-3p
